# regulation of tolerance induction dependent upon immune response

Organism: Sus scrofa
Source: Gene Ontology annotations
Aspect: biological process
Evidence codes: IEA electronic annotation

Any process that modulates the frequency, rate, or extent of tolerance induction dependent upon immune response.

Genes annotated directly (1):
- HAVCR2 (hepatitis A virus cellular receptor 2): involved in, IEA

Identifier: GO:0002652
Synonyms: regulation of immune response-dependent tolerance induction
Parent terms: is a regulation of tolerance induction; is a regulation of adaptive immune response based on somatic recombination of immune receptors built from immunoglobulin superfamily domains
Regulates: regulates tolerance induction dependent upon immune response
